# endocardial cell differentiation

Organism: Bos taurus
Source: Gene Ontology annotations
Aspect: biological process
Evidence codes: IEA electronic annotation

The process in which a relatively unspecialized cell acquires the specialized structural and/or functional features of an endocardial cell. An endocardial cell is a specialized endothelial cell that makes up the endocardium portion of the heart. The endocardium is the innermost layer of tissue of the heart, and lines the heart chambers.

Genes annotated directly (1):
- NOTCH1 (notch receptor 1): involved in, IEA

Identifier: GO:0060956
Parent terms: is a cardiac endothelial cell differentiation; part of endocardium development
